TPSG1 (Homo sapiens): relations recorded in curated interaction databases

TPSG1 interacts with HPCAL1 (IntAct/BioGRID) [PMID 32296183]; NCALD (IntAct/BioGRID) [PMID 32296183].